# negative regulation of epidermal growth factor-activated receptor activity

Organism: Homo sapiens
Source: Gene Ontology annotations
Aspect: biological process
Evidence codes: IBA biological aspect of ancestor; IDA direct assay; IMP mutant phenotype; ISS sequence or structural similarity; NAS non-traceable author statement

Any process that stops, prevents, or reduces the frequency, rate or extent of EGF-activated receptor activity.

Genes annotated directly (10):
- SOCS4 (suppressor of cytokine signaling 4): involved in, IDA PMID:15590694
- CHMP6 (charged multivesicular body protein 6): involved in, IMP PMID:16973552
- ZFYVE28 (zinc finger FYVE-type containing 28): involved in, IMP PMID:19460345
- VPS25 (vacuolar protein sorting 25 homolog): involved in, IMP PMID:16973552
- TSG101 (tumor susceptibility 101): involved in, IMP PMID:16973552
- ERRFI1 (ERBB receptor feedback inhibitor 1): involved in, IDA PMID:18046415; ISS; IBA
- SOCS5 (suppressor of cytokine signaling 5): involved in, IDA PMID:15590694
- ZGPAT (zinc finger CCCH-type and G-patch domain containing): involved in, IDA PMID:19644445
- SNX6 (sorting nexin 6): involved in, NAS PMID:11279102
- GPRC5A (G protein-coupled receptor class C group 5 member A): involved in, ISS

Identifier: GO:0007175
Synonyms: down regulation of epidermal growth factor receptor activity; down-regulation of epidermal growth factor receptor activity; downregulation of epidermal growth factor receptor activity; EGF receptor downregulation; negative regulation of EGF receptor activity; negative regulation of EGFR activity
Parent terms: is a negative regulation of epidermal growth factor receptor signaling pathway; is a negative regulation of protein tyrosine kinase activity; is a negative regulation of signaling receptor activity
